Organism: Danio rerio
Source: FishEnrichr library GO Biological Process 2018
Set type: genes annotated to a Gene Ontology biological process

Genes (17):
- fgfr1a (fibroblast growth factor receptor 1a)
- inpp5ka (inositol polyphosphate-5-phosphatase Ka)
- inpp5kb (inositol polyphosphate-5-phosphatase Kb)
- pdgfaa (platelet-derived growth factor alpha polypeptide a)
- pdgfab (platelet-derived growth factor alpha polypeptide b)
- pdgfba (platelet derived growth factor subunit Ba)
- pdgfbb (platelet derived growth factor subunit Bb)
- pdgfc (platelet derived growth factor c)
- pdgfd (platelet derived growth factor d)
- pik3r5 (phosphoinositide-3-kinase, regulatory subunit 5)
- pik3r6b (phosphoinositide-3-kinase regulatory subunit 6b)
- spry1 (sprouty homolog 1, antagonist of FGF signaling (Drosophila))
- spry2 (sprouty RTK signaling antagonist 2)
- spry4 (sprouty homolog 4 (Drosophila))
- trib1 (tribbles pseudokinase 1)
- trib2 (tribbles pseudokinase 2)
- trib3 (tribbles pseudokinase 3)

Gene list: regulation of MAP kinase activity (GO:0043405)
